4SC-202
Homo sapiens, DGIdb

Targets (6):
- FLT3 (fms related receptor tyrosine kinase 3): TdgClinicalTrial
- HDAC1 (histone deacetylase 1): TTD, TdgClinicalTrial
- HDAC2 (histone deacetylase 2): TdgClinicalTrial
- HDAC3 (histone deacetylase 3): TdgClinicalTrial
- HDAC8 (histone deacetylase 8): TdgClinicalTrial
- VEGFA (vascular endothelial growth factor A): TdgClinicalTrial
